# hypoglossal nucleus development

Organism: Mus musculus
Source: Gene Ontology annotations
Aspect: biological process
Evidence codes: IMP mutant phenotype

The process whose specific outcome is the progression of the hypoglossal nucleus over time, from its formation to the mature structure.

Genes annotated directly (1):
- Atf2 (activating transcription factor 2): involved in, IMP PMID:21533046

Identifier: GO:0021743
Parent terms: is a neural nucleus development; part of medulla oblongata development
